Gene set: Transport of gamma-carboxylated protein precursors from the endoplasmic reticulum to the Golgi apparatus
Species: Homo sapiens
Database: Harmonizome dataset Reactome Pathways
Link: http://www.reactome.org/PathwayBrowser/#/R-HSA-159763
Set type: pathway
Association: protein-pathway associations from curated pathways
Measurement: association by literature curation

Genes (8):
- PROZ (protein Z, vitamin K dependent plasma glycoprotein)
- F10 (coagulation factor X)
- F9 (coagulation factor IX)
- GAS6 (growth arrest specific 6)
- PROS1 (protein S)
- PROC (protein C, inactivator of coagulation factors Va and VIIIa)
- F7 (coagulation factor VII)
- F2 (coagulation factor II, thrombin)
